Organism: Homo sapiens
Source: Enrichr library Rare Diseases AutoRIF Gene Lists
Set type: genes associated with a disease
Resource: https://amp.pharm.mssm.edu/geneshot/

Genes (85):
ABR ACP2 AHI1 ALDH5A1 ALDH7A1 AP1S2 ASAH1 ASL ATOH1 ATP8A2 BCR C2 CC2D2A CD68 CEP120 CHIA CLU COIL COL4A1 CRPPA DAG1 DCD ECD EN1 FANCB
FAS FGF17 FGF8 FGF9 FGFR3 FKRP FKTN FOXC1 FOXF1 FOXQ1 GAN GFAP GJA3 GJB2 GJB6 GLA GLI1 GLI2 GLI3 GMPPB HOXD13 HRAS HYLS1 INS L1CAM
LMX1A MAK MAL MAP2 MTHFR MYCN NFIX OFD1 PALM PFAS PLAGL1 POMGNT1 POMT1 POMT2 POR PTCH1 PTEN PTER RAN RXYLT1 SCD SHH SMO SOX11 SOX2
SOX3 SOX4 SRC STAM STAR SUZ12 TRPM2 WT1 ZIC1 ZIC4

Gene set: Cerebellum agenesis hydrocephaly
